Organism: Mus musculus
Source: miEAA, GO Annotations indirect mature

microRNAs (20):
mmu-miR-665-3p mmu-miR-139-5p mmu-miR-292a-5p mmu-miR-10b-5p mmu-miR-495-3p mmu-miR-132-3p mmu-miR-759 mmu-miR-290a-5p mmu-miR-3089-5p mmu-miR-138-5p mmu-miR-804 mmu-miR-3473c mmu-miR-1192 mmu-miR-3059-5p mmu-miR-1195 mmu-miR-3082-5p mmu-miR-212-3p mmu-miR-339-5p mmu-miR-5135 mmu-miR-10a-5p

microRNA set: regulation of fibroblast apoptotic process (GO:2000269)
